Transcription factor: HOXD9 (homeobox D9)
Species: Homo sapiens
Database: ChEA3 tissue library, endocrine glands
Content: genes co-expressed with the factor in samples of this tissue

Co-expressed genes (300):
AC138649.1, CH17-125A10.1, AC009065.1, PDCD5P1, GAL3ST2, AC007559.1, FTOP1, FAM177B, KB-1183D5.16, SLED1, MSNP1, RP11-112J1.3, RP5-837I24.1, PAICSP4, RP4-559A3.7, RSL24D1P1, CTD-2158P22.1, AC097533.1, PBX2P1, PPP1R14BP2, RP11-206F17.2, ABHD17AP4, UPK1A, MC5R, ARL2-SNX15,
VEGFD, XXBAC-B562F10.12, RP11-371A22.1, CCN3, ASPDH, AC006026.1, ACSBG2, RP11-454F8.2, RCOR2, MAP2K4, RP4-665N4.4, PHKA1P1, MS4A14, RABGGTB, RP11-196G11.1, RP11-231C18.3, NPM1P38, CIDEB, VSIG8, C17orf100, SIAE, KLHL2P1, RPSAP76, RP11-195F19.29, CH17-385C13.2,
ZMYM3, KCNK2, ARGFX, LRRC39, RP11-90O23.1, AL590762.6, MTRES1, HSP90AB6P, IL20RA, ATF4P1, ATF4P2, PDGFRL, CTC-559E9.6, WDR87, DACT2, RPS2P6, STIMATE, HIGD1AP12, RP11-567G24.1, LRRC38, SPPL2B, PCDH15, VPREB3, RP11-106M7.4, NAP1L1P2,
KCTD8, HLA-W, IPO7P2, C19orf48P, RPS10P3, RP11-134K13.2, CORT, ZNF423, AC026271.5, RBMX, PLA2G12AP1, HEPH, COX7C, DUSP15, CHCHD2P3, CTD-2161E19.1, CHST4, TMEM177, RP11-549L6.2, RPS27P15, DAAM2, FSD2, CLRN1, MERTK, NOP56,
RP11-212P7.1, CBX3P1, POM121B, SLAMF1, RP11-706O15.8, EIF4A1P5, SCAND3, CCNL1, RPL17, TMEM170B, KLF11, RP3-468K18.7, TAF1D, RP11-1259L22.2, ZNF691, NDUFB4P2, RP11-796G6.1, RPL23A, RNF126P1, SETP5, RP5-828K20.1, SPATC1L, MRPS12, CTD-3105H18.16, RPS3AP53,
PEX7, RP11-119F7.3, TPT1P12, ST13P4, FTH1P10, ACOX1, C9, DCTD, RPL31P15, RP11-360O19.5, C14orf132, FGF12, LA16C-349E11.1, GLRXP3, TM2D1, SIGLEC8, MRPS21P6, NDUFB4P3, PRDX2P2, RPL30P13, CD101, SYNE3, RP13-225O21.5, NDUFB1P2, PRELID3BP11,
CTA-268H5.9, OR10R1P, OR52R1, PELO, TRO, BIRC8, RPL35AP19, RP11-701B6.1, AC098592.6, CYB5AP4, HMGB3P19, ELOCP32, CTD-2530H12.5, BORCS8P1, COX6CP7, PIGPP3, RP11-925D8.1, HUS1B, RP11-155G14.1, RP11-19J5.1, EEF1A1P21, RP11-93H12.3, RPS3AP52, PNMA3, NPM1P28,
RPS24P1, FBXL7, RP11-174E22.2, RPS5P3, RP1-13D10.5, RARRES2P11, RP11-355K23B.1, DUX4L16, TMEM178A, RP11-276H19.4, RP11-710E1.1, ARHGAP42P1, HMGN1P4, ABCF3, SUMO2P10, HMGN2P24, RP11-750I4.2, FNTAP1, NME2P1, RPL7P56, RP11-791G16.4, CTB-180A7.8, RP1-159M24.1, AC005229.7, GTF2F2P1,
RP11-255I10.1, RP11-322E11.1, UBL5P2, DKC1, AVPR2, CTB-152G17.4, STAT5B, RPL31P41, AADAC, HNRNPA1P18, RP11-411B6.6, AC079305.5, PRELID3BP6, AC097713.5, ADGRF5P1, MTND5P17, RP11-555H23.1, RPS7P8, AC017078.1, RP1-253B10.1, RPL6P2, JAM3, RP11-151H2.3, PDE2A, RP11-439A17.5,
RP11-402P6.3, RP11-402P6.4, RPS4XP15, CTD-2538A21.1, RPL19P18, TFF1, RP11-22B10.3, RP11-114F3.2, RP11-248E9.7, CTD-2555K7.1, HNRNPA1P52, RPS3AP35, RP11-318G8.2, RPS18P1, NDUFA3P6, UBQLN4P1, ATP1B3P1, AADACP1, FAM117B, RP11-52B19.1, SHISAL2B, TATDN2P1, RP11-30M20.1, RPS24P18, HES7,
PPIAP30, RP11-29O6.2, KCNJ5, RP13-235E23.1, SHLD2P1, CH507-42P11.1, RP11-708H21.1, ADRA2B, CCAR1, CCDC42, RASSF3, RP11-10D7.5, PHB1P11, POLD2P1, GPX6, RPL17P19, GNL3, AP000721.4, RP11-548N1.1, CYP21A1P, RP11-65E22.2, RNPS1P1, KRT18P58, TPT1P2, EIF5P2,
MTND5P23, MORF4L1P5, RPL35P8, CTBP2P4, WDR82P1, HMGB1P30, GAPDHP20, INS-IGF2, BST2, ZNF75A, RP3-347M6.2, WBP1, AC024082.3, F10, RPL7P38, MYL6P4, CLEC4E, PTPN20CP, PTP4A2P2, XRCC6P1, TMC5, RP11-471L13.3, SLC45A2, CTA-714B7.4, RPL35P9
